Organism: Pseudomonas aeruginosa PAO1
Source: Gene Ontology annotations
Aspect: molecular function
Evidence codes: IBA biological aspect of ancestor; IEA electronic annotation

Genes annotated directly (1):
- PA4420 (S-adenosyl-methyltransferase MraW): enables, IBA; IEA

GO term: rRNA (cytosine-N4-)-methyltransferase activity
Catalysis of the reaction: a cytidine in rRNA + S-adenosyl-L-methionine = an N(4)-methylcytidine in rRNA + H+ + S-adenosyl-L-homocysteine.
Identifier: GO:0071424
Parent terms: is a N-methyltransferase activity; is a rRNA (cytosine) methyltransferase activity
